# MP_ABNORMAL_PANCREAS_MORPHOLOGY

Organism: Mus musculus
Source: MSigDB 2026.2.Mm, Mammalian Phenotype Ontology

any structural anomaly of the organ that secretes pancreatic juice into the duodenum and secretes glucagon and insulin into the bloodstream

Members (343):
4933430I17Rik, a, Abcc8, Adipor2, Afmid, Agpat2, Agtr2, Akap5, Akt2, Aldh1b1, Alms1, Alx3, Ankrd13c, Anxa7, Aqp12, Aqp7, Arfgef3, Arl3, Arx, Ate1, Atf3, Atf4, Atp8a2, Atp8b1, Atxn2,
Awat2, B2m, B9d2, Bad, Bbip1, Bhlha15, Bicc1, Bid, Bmal1, Bmp6, Braf, Brd2, Cacna1c, Cacna1d, Cacna1e, Cacna1i, Cadm1, Cadps2, Calcb, Calhm2, Camk1d, Casr, Ccdc80, Cckbr, Ccpg1,
Cd38, Cd83, Cdk4, Cel, Cers1, Ces1d, Cfap53, Cftr, Chtop, Clcnkb, Clock, Cndp2, Col1a1, Col4a2, Col5a3, Cpa1, Cpe, Crebbp, Crygc, Csf2, Ctf1, Ctrb1, Cyb5r4, Cys1, Dach1,
Ddit4l, Dhtkd1, Dll1, Dnaaf4, Dnah5, Dnajb9, Dnajc3, E2f1, Eda, Egfr, Ehd4, Eif2ak3, Elovl6, Epgn, Erbb3, Ero1b, Esr2, Fah, Fblim1, Fbxl20, Ffar4, Fga, Fgf10, Fgfr2, Fhip1b,
Fnip1, Fstl3, G2e3, G6pc3, Gcg, Gcgr, Gck, Gdf11, Gfi1b, Ghr, Glis3, Gls2, Gm26330, Gnptab, Gpr39, Gramd2a, Grb10, Gt(ROSA)26Sor, H13, H4c16, Hadh, Hcfc2, Hddc3, Hes1, Hhip,
Hipk3, Hjv, Hlx, Hmga1, Hnf1a, Hnf1b, Hprt1, Icos, Ift88, Ihh, Il3, Il6, Ildr2, Ins1, Ins2, Insl5, Insm1, Insr, Invs, Irs1, Irs2, Isl1, Katnal2, Kcnh6, Kl,
Klhl6, Kmt2b, Lat, Lep, Lepr, Lipe, Lpo, Lztfl1, Mafa, Mafb, Man2b1, Manf, Mbd2, Men1, Mgmt, Mgrn1, Mir184, Mir216a, Mir216b, Mir217, Mir375, Mitf, Mmp15, Mmut, Mnx1,
Mogs, Morc2a, Mpg, Mplkip, Mpv17l, Myd88, Myrip, Ncoa5, Neurod1, Neurog3, Nfil3, Nkx2-2, Nkx3-2, Nkx6-1, Nnat, Nnmt, Nod2, Ogt, Onecut1, Oprm1, Or9g4, Osmr, Parg, Paupar, Pax2,
Pax4, Pax6, Pbx1, Pcsk1, Pcsk2, Pdcd1, Pdlim4, Pdpk1, Pdx1, Pgbd1, Pgm3, Pgr, Phtf1, Pik3ca, Pik3cb, Pik3r1, Pitpna, Pitx2, Pkd1, Pkd2, Pkhd1, Plvap, Poc1b, Pparg, Ppp2r2a,
Ppt2, Pramel12, Prf1, Prkcd, Prlr, Prox1, Prss3b, Psma8, Ptf1a, Ptgs2, Ptpn1, Pttg1, Pzp, Raly, Rapgef3, Rasgrf1, Rbm4, Rbm4b, Rdh10, Rfx6, Rgcc, Rhbdf1, Rims2, Ripply3, Rnd2,
Rpgrip1l, Rph3al, Rps6, Rps6kb1, Rpsa, Sc5d, Scg5, Scgb1a1, Scrib, Sec16a, Sec23b, Sec61a1, Sel1l, Serpinf1, Serpini2, Sertad1, Setd3, Sgms1, Sgpp2, Sh2b1, Shh, Sidt2, Sik3, Sirt1, Slc25a20,
Slc2a2, Slc2a4, Slc38a5, Slc39a5, Slc40a1, Slc5a7, Slc8a1, Socs2, Socs7, Sox11, Sox17, Sox9, Spata22, Spen, Spink1, Spop, Sstr5, Stard13, Stat4, Stk26, Stoml1, Strip2, Syt13, Sytl1, Sytl4,
Tbx1, Tecr, Teddm1a, Tet1, Tgfbi, Thbs1, Thra, Tk1, Tle3, Tlr2, Tlr3, Tlr7, Tmed6, Tmem248, Tmprss6, Tnk1, Top3b, Trap1, Trappc8, Trim37, Tsc22d3, Tsnax, Tspan32, Tub, Tyk2,
Ubl7, Ucp2, Unc13a, Uox, Upk1a, Uqcrh, Vamp4, Vamp8, Vipr1, Vrk3, Vsir, Wdr13, Wfs1, Yipf6, Zcwpw1, Zfp451, Zfp800, Zic2

Exact source: MP:0001944
